# nevoid basal cell carcinoma syndrome 1

Organism: Xenopus tropicalis
Source: Alliance of Genome Resources disease annotations
Evidence codes: IEA electronic annotation

A nevoid basal cell carcinoma syndrome that has material basis in heterozygous mutation in the PTCH1 gene on chromosome 9q22.

Associated genes (1):
- ptch1 (patched 1): implicated via orthology, IEA based on PTCH1 (Hsa)

Identifier: DOID:0070365
Synonyms: basal cell nevus syndrome 1; BCNS1
Parent terms: is a autosomal dominant disease; is a nevoid basal cell carcinoma syndrome
